microRNA: mmu-miR-101a-3p (part 1 of 2)
Species: Mus musculus
Database: DIANA-TarBase v9

Targets supported by HITS-CLIP (3958):
Usp34, Klhl9, Mkln1, Pard6g, Ddx1, Tbc1d24, Ankrd17, Rpf1, Cd2bp2, Eif2b5, St6gal1, Sgms1, Megf9, Vhl, Mavs, Spata13, Baz1a, Atp11b, Srpra, Rbm33, Klhl22, Sgk3, Sqle, Phc3, Rbm26,
Espl1, Greb1l, Lmbrd2, Supt16, Tbcd, Tsg101, Stxbp1, Efr3a, Capza2, Ikzf5, Cdk5r1, Pkia, Hs3st5, Tgoln1, Tmem19, Gigyf2, Cyp2b10, Myo6, Mdfi, Kbtbd11, Zswim4, Usp28, Acadsb, Fkbp9, Pikfyve,
Rufy3, Gprc5b, Ccn2, Ubap2l, Errfi1, Myo5a, Erap1, Lrrfip1, Senp7, Serpinb6a, Ttc7b, Atp1a1, Pfkl, Cyb5a, Sub1, Gbe1, Camk2d, Pgpep1, Ark2c, Cyp51, Junb, Zfhx4, Yeats2, Pros1, Timm29,
Map4k3, Calu, Ccnd2, Nmt1, Tbce, Armc8, Atrx, Bmp1, Usp40, Nt5dc1, Pde4b, Rapgef2, Spred2, Togaram1, Evi2, Nt5c2, Larp1, Tanc1, Asb5, Ndufs7, Ppil2, Myrf, Smarcd3, Morc2a, Usp15,
Sesn1, Hbp1, Sfxn3, Akap11, Wtap, Slc12a6, Lad1, Usp16, Bcap31, Cisd3, Ranbp2, Sf3b3, Phb2, Lzts3, Msl2, Ftsj3, Eif5b, Mbd6, Casp8ap2, Dnajc5, Eif4g1, Strip1, Sgk1, Pdia5, Pik3ip1,
Rlf, Pum2, Clic4, Tmem135, Nbas, Abhd17c, Ccnj, Slc6a9, Fam98c, L1cam, Zbtb44, Bbip1, Des, Xpot, Jcad, Cdh2, Map2k4, Fbxl12, Alg2, Cul4a, Gab3, 2410004B18Rik, Ttll4, St6galnac4, Scn2a,
Ptges3, Lfng, Rbm6, Pskh1, Mef2d, Sap30l, Med12l, Dll1, Mki67, Pfkp, Pmaip1, Trpv3, Aspscr1, Fer, Slc39a11, Cbfb, Fkbp2, Rbbp6, Lhfpl2, Slco4a1, Arhgap1, Mdfic, Ndufaf3, Nup160, Zfr,
Alpk3, Lpin1, Cfap418, Canx, Ppp3cb, Med14, Myh4, Dnaja2, Prkg2, Zfyve9, Maz, Cog7, Slc25a46, Mt1, Kitl, Cldnd1, Mkrn1, Agrn, Fam50a, Srxn1, Cbx6, Fgd3, Dcun1d4, Zfp697, Kdelr2,
Pigk, App, Macir, Lrrc8b, Pias2, Kctd9, Prr14l, Micu2, Tmem38a, Etf1, Rab7, Ets1, Cyfip2, Matn2, Prickle1, Pknox1, Scaf4, Stt3b, Mapre2, Tmx4, Mrpl10, Pcdhga12, Tab3, Crim1, Phactr4,
Ccnf, Vcan, Ccdc6, Timp3, Gpt2, Slc20a1, Gins1, Myf5, Phf12, Uaca, Dag1, Sec63, Fam193a, Gatad1, Kdm6a, Dgkz, Nup153, Setd1b, Top1mt, Echdc1, Rchy1, Lclat1, Samd8, Nlk, Spen,
Plpp3, Crip2, Gria2, Ddx5, Ric1, Prg4, Ostm1, Myo18a, Cep170, Ambp, Crp, Smarcal1, Plxnb1, Lrrk1, Gria1, Atg16l1, Brpf1, Git1, Ptpn21, Gmps, Tln1, Bicra, Usp7, Smim14, Bbx,
Fam120a, Chst11, Trappc11, Slc35f5, Med4, Taf2, Dusp7, Cdc73, Chmp1a, Zranb2, Anapc1, Taldo1, Dlg5, S100pbp, Smim10l1, Dhx36, Ino80d, Cct3, Tmem230, Fhip1a, Rab11fip1, Pald1, Frmd6, 6030458C11Rik, Metap1,
Cenpe, Pah, Parp11, Peak1, Golga3, Ksr1, Nr3c1, Nrdc, Rtn3, Rnf141, Bace1, Pogz, Katnal1, Ssna1, Zfp148, B3glct, Hnrnpa1, Ift54, Baz2b, U2surp, Klf7, Ep400, Cpne1, Itsn2, Sec24c,
Ankrd40, Eci2, Mmadhc, Adgre5, Anks4b, Iigp1, Rapgef6, Ube2w, Ctcf, Stc1, St18, Lrba, Sema3a, Pip4k2a, Sema4g, Rfx3, Pde1a, Tmem11, Cnnm4, Slc7a11, P4ha1, Rhot1, Akap8l, Apof, Cacnb3,
Fbxo8, Copg1, Pigu, Sugp2, Chd3, Larp4b, Rab3gap2, Dnajb14, Lama5, Slc25a3, Trap1, Snx10, Clock, Ppp1ca, Zmym2, Zdhhc17, Capn7, Rnd3, Kdm5c, Nop9, G3bp1, Atxn10, Ankrd28, Uhmk1, Ascc3,
Hif1a, Tent4b, Loxl1, Sos1, Ints6, Ranbp9, Crls1, Atxn7l3, Hoxc4, Irf2bp2, Actr10, Zfp715, Ube2d2a, Slc10a3, Man1a2, Capn5, Fxr1, Ypel3, Fam171a1, Slc10a5, Hoxc13, Med23, Synrg, Zbtb35, Cand1,
Dcn, Dcbld1, Anp32a, Bicd2, Cd24a, Slfn5, Retreg1, Pdcd6ip, Cobl, Fnip2, Fam107b, Bcl2l11, Abhd16a, Mapt, Ipo9, Adipor2, Ranbp6, Ywhae, Eif4a2, Id1, D5Ertd579e, Taf4, Gcn1, Socs1, Picalm,
Vldlr, Rin2, Tbxas1, Cxxc5, Insig1, Rapgef1, Itprid2, Osbp, Amt, Aqp1, Ate1, Jak1, Arhgef18, Gas6, Clpx, Usp12, Sap130, Tmpo, Herc2, Stx2, Igsf10, Dusp18, Frs2, Rnf185, Spsb2,
Eif2ak4, Fundc1, Pi4k2a, Tbp, Ostf1, Nars2, Cbfa2t2, Tbk1, Fbxo41, Slc38a2, Tnfrsf11a, Dmwd, Fndc3b, Ago1, Ncoa2, Mob3a, Fam111a, Dpp6, Kif20a, Psmd5, Ehhadh, Gcnt2, Itgb1bp2, AU018091, Krcc1,
Hao1, Ctif, Plk3, Atxn2, Usp33, Map3k1, B230219D22Rik, Nid1, Bace2, Nip7, Pcnx1, Vezf1, Plbd2, Ccne2, Ppp4r3b, Igsf3, Slc25a24, Creb1, Iffo2, Foxn2, Grm5, Dok4, Celf2, Prdm2, Mier3,
Tmem150a, Gcsh, Cyp3a11, Golga4, Polg, Usp14, Zfp654, Pygo2, Bri3bp, Elof1, Mtss2, Dusp6, Xylt1, Pde7b, Ehd1, Sipa1l2, Pdpk1, Pkd1, Myh9, Slc44a1, Tmem43, Gcnt1, Cnih1, Naa25, Tnrc6a,
Usp25, Asic1, Dmtf1, Nek1, Txndc15, Tstd1, Eml1, Chmp5, Tpm4, Csde1, Fam114a1, Plk2, Itga3, Zfp281, Zfp362, Id4, Eif5a2, B4galt3, Smarcd1, Zfp512, BC005537, Senp5, Plekhb2, Tead1, Scara5,
Ddb1, Hoxa4, Plagl2, Slc23a2, Mcm3ap, Hectd2, Gja1, Cpn2, Glipr1, Nckap1l, Suclg1, Fbn1, Trappc10, Snx4, Chtf8, Anxa2, Ap1ar, Slc16a12, Ppp2r3a, Tmem245, Pik3r4, Phip, L3mbtl2, Hivep3, Arhgap35,
Slc25a30, Zfp518b, Patl1, Nav2, Rnase4, Tpx2, Eid3, Cpeb2, Mlxipl, Ddx3y, Fgb, Fzd7, Pwwp2b, Commd3, Pparg, Insyn1, Epg5, Kti12, Col15a1, Slx4ip, Atg101, Popdc3, Fip1l1, Ivd, Ralgapa2,
Ei24, Slmap, Pnpla7, Taf1d, Rbpj, Nr4a1, Ss18l2, Slc9d1, Ids, Ccm2, Vps26c, Dr1, Fbxw7, Nlrp6, Dusp3, Tmem126a, Zhx2, Btg2, Prkd3, Pde4dip, Src, Tmem131, Kbtbd2, Pabpc1, Dicer1,
Fcho2, Rimoc1, Arpc4, Sbno2, Glg1, Mtfr1l, Dab2, Selenoi, Hcn1, Tnrc6b, Gm2a, Degs1, Ptbp2, Mbtd1, Btg1, Dclk1, Dynll2, Cep43, Cfl2, Lrig3, Dnajc7, Tnpo1, Ptgs2, Socs5, Tstd2,
Hexim1, Zfp760, Vps4b, Unc5b, Slc39a14, Cplx2, Hoxa7, Hspg2, Ankfy1, Kdelr3, Atp6v1h, Ppp1r37, Atp6v0d1, Aff4, Ints14, Heg1, Emc6, Hdac2, Atp5mc3, Cct8, Smurf2, Hipk2, Zfp592, Ivns1abp, Ssb,
Fst, Cap1, Casd1, Dcaf5, Bgn, Nsdhl, Sox9, Ube2g1, Acbd5, Sema3e, Mex3b, Gstk1, Usp46, Gxylt1, Txnl1, Eno2, Cdc42ep3, Ahnak2, Uba2, Lgmn, Nek4, Me1, Rfwd3, Arf6, Cc2d1a,
Ubqln1, Hc, Specc1, Usp31, Mcts1, Gga3, Ahctf1, Apoh, Rbx1, Map3k2, Sdc4, Prpf40a, Ep300, Timm10, Cmc1, Glrb, G3bp2, Smap2, Obscn, Stk4, Ascc2, Kif21a, Ttc3, Gsn, Fam199x,
Jun, Rps27l, Tcf12, Dapk2, Mapk8, Mtmr1, Pcbp4, Apba2, Xpo7, Nmd3, Slc12a5, Map3k20, Ptger4, Adgrl3, Pcdhb17, Ptdss2, Rpia, Lrrfip2, Pphln1, Ttc14, Srp72, Vcpip1, Golph3, Gclc, Efna2,
Zmynd11, Apon, Cd63, Zscan26, Pxdn, Srp68, Arl14ep, Angptl3, Ccnk, Lrp5, Nadk, Ankzf1, Mga, Adam17, Pcdh9, Nemp1, Klkb1, Med1, Ercc6, Tmem39a, Ikzf2, Nlrp3, Trappc8, Dido1, Slc31a1,
Tacc2, Tmem183a, Utp3, Atp7a, Nlgn3, Slc16a7, Ccdc186, Ston2, Lrrc58, Ifitm3, Csnk1g1, Gtpbp2, Ctsc, Usp8, Slc41a1, Kpnb1, Nr1d2, Rap2b, Dusp5, Vps39, Zfp747, Usf1, E2f8, Rnf111, Nacc2,
Neurl3, Arid4b, Crot, Pemt, Dcun1d3, Gap43, Lyn, Ccar1, Cpne2, Ncor1, Pptc7, Rhoq, Tet2, Zgrf1, Slc16a10, Mss51, Dram2, Tdrd3, Dock8, Sox11, Terf2, Sfrp1, Ndufaf4, Wdr11, Qser1,
Eva1a, Dysf, Adamts6, Rb1cc1, Colec12, Mark2, Cyp46a1, Dhtkd1, Eif4g3, Srl, Fam219a, Klhl20, Pdxk, Pdp2, Cxadr, Xpo1, Lrpprc, Cd38, Zfp710, Zbtb14, Slc5a6, Abcc1, Zfyve21, Leng8, Dhx57,
Pigm, Dcaf1, Bclaf1, Srebf2, Adnp, Zfp608, Cd9, Acad11, Ilf3, Brd4, Pcdh7, Hnrnpul1, Pi15, Tollip, Mapk1, Hcls1, E130308A19Rik, Vash2, Gm20547, Tlk2, Nbea, Cars1, Paqr3, Ap1g1, Stam,
Arrdc3, Gsto1, Stat5b, Capn2, Oga, Ak1, Usp47, Rcn2, Csk, Mlh3, Nudt11, Selenom, Lpp, Secisbp2l, Cpeb3, Chd7, Elmo1, Zbtb39, Slc22a1, Stat3, Cert1, Jkamp, Hook3, Nbr1, Erlin2,
Cpsf2, Creb3, Calm3, Arhgap6, Emp1, Anp32e, Spg21, Pwp1, Atg4c, Sik2, Abcc6, Arhgap5, C2cd2l, Trak2, Tox4, Rbm47, Dipk2a, Phlda1, Pals1, Ankra2, Adam12, Slc6a13, Brk1, Sdc3, Cnot6l,
Mfap1a, Tmed8, Kng1, Zdhhc18, Gabarap, Abhd3, Nln, Nucks1, Kansl1l, Ddx3x, Aebp2, Bmf, Lsr, Nrn1, Creg1, Mylip, Krit1, Dcbld2, Myo9a, Scamp5, Tbc1d23, Gigyf1, Ptgir, Ubfd1, Mob3b,
Zfp597, Stag1, Syp, Slc35a1, Aldh5a1, Gtf2a1, Sulf2, Rnf227, Maml2, Ankmy2, Mars1, Apc, Actn1, Psma4, Deptor, Plekha5, Gcnt4, Mosmo, Ndrg3, Agtpbp1, Gm37240, Rapgef4, Tcirg1, Shcbp1, Csnk2b,
Fam222b, Nsd3, Heatr5b, Per3, Huwe1, Cd84, Mtrex, Ing3, C1s1, Zfp462, Cav1, Arhgef12, Ptpa, Steap4, Sumo3, Tmem47, Sin3a, Stk10, Rint1, Runx3, Atp8a1, Ensa, Eif3h, Rmnd5a, Mbtps1,
Cpeb4, Morc3, Zfp706, Dab2ip, Rxylt1, Mest, Fnip1, Yy1, Acvr2b, Lrp4, Pkd2, Zfand5, Nav3, Igf1, Soat1, Hspa5, Vps52, Hnrnpk, P4ha2, Marcksl1, Tmem170b, Aox3, Rrp8, Zfp24, Ubtf,
Dync1i2, Dnal1, Dhx8, Adgrl1, Gpr141, Hsbp1, Atp2b4, Cav3, Ppp3r1, Dgcr2, Amz2, Inf2, Atxn3, Plek, Cdyl2, Sema4a, Ttc39b, Slc30a4, Sec62, Rif1, Notch1, Kdm3a, Phtf2, Ccnt2, Sppl3,
Cfi, Reln, Tmbim6, Psmb4, Jam2, Eln, Fbh1, Ddx6, Prkci, Clcn3, Akap13, Eif2a, Serp1, Syt1, Sbf2, Hps4, Cd5l, Ago3, Dtx2, Galk2, Map3k8, Tmem87a, Baz2a, Nptn, Crb3,
Ralgapb, Proser1, Arl8b, Rcor3, Zdhhc16, Zfp248, Paics, Mettl21a, Abat, Glcci1, Snhg11, Eif4g2, Slc38a7, Lrrc59, Habp2, Ss18, Tnks, Prep, Osbpl1a, Gprin3, Sgpp1, Zfp319, Carm1, Adam10, Kpna1,
P4hb, Aldh1l2, Aldh16a1, Fbxl20, Zbtb42, Bcar3, Sptbn1, Litaf, Mpzl2, Rnf169, Copb2, Chrac1, Angel1, Polr2j, Vangl2, Pmp22, Ccdc80, Ranbp10, Gas1, Pcdh10, Sp3, Fat4, Slitrk4, Tada1, Sec16a,
Mrpl28, Pcx, Tbc1d1, Gclm, Phlpp2, Scarf2, Psmd6, Ahdc1, Psmc5, Emp2, Rnf38, Arfgef1, Slc1a2, 2310030G06Rik, Gnptab, Zmiz1, Lmtk2, Rbm25, Dock10, Atp6v1a, Uox, Snrpd1, Trappc2b, Pigr, Hdgf,
Arhgap12, Rnf217, Alg14, Aco2, Asah1, Sardh, Paqr8, Pak2, Taf1b, Epha2, Prrx1, Exoc1, Immt, G2e3, Luc7l, Nck1, Zfp207, Glo1, Plxna1, Etfdh, Slc17a5, Kcmf1, Tmprss6, Supt7l, Rgs2,
Thap12, Abca5, Prdm1, Trmt1l, Psma7, Tfdp2, Gen1, Ctsb, Arl6ip1, Mllt10, Ca9, Fam222a, Cbx5, Tbc1d8b, Sel1l, Nacc1, Hmga2, Abcb11, Spart, Ssr1, Hspa4, Ubash3b, Ptcd2, Mid2, Synj2,
Arhgap24, Sfpq, Noc4l, Sema6a, Ston1, Gcc2, Smad1, Mapk8ip3, Sdha, Tet3, Arhgap31, Xpr1, Ctsz, Slc25a32, Sun1, Leo1, Bdnf, Utp14b, Ncapd3, Samd4, Washc4, Ptar1, Itgb8, Wnk3, Rarb,
Sec16b, Plau, Nop56, Ampd3, Top2a, Gfod1, F2r, Gmfb, Smad3, Irf2, Abtb2, Fbxo38, Cdh5, Nav1, Lair1, Map1b, Xdh, Pon2, Ptprb, Pcdhac2, Fkbp15, Atp6v0a1, Foxk2, Mepce, Vamp3,
Septin7, Svil, Stk38, Letm1, Mtor, Sfrp2, Pdzrn3, Dennd5a, Pten, Tsc22d1, Slc6a8, AI182371, Cct5, Tm9sf3, Khsrp, Tmem63a, Ski, Rtl5, Tab1, Stard7, Sf3b2, Lrp6, Or5v1b, Fyco1, Pon1,
Ormdl1, Mcph1, Slc30a5, Mttp, Ppp1r21, Pik3c2a, Snx30, Selenot, Flnb, Wdfy2, Zmiz2, Casp6, Rtf1, Clasp1, Eif6, Grb14, Adora2b, Rad23b, Mtmr6, Nipa2, Uba3, Slc38a4, Arap3, Bop1, Grn,
Eif3c, Furin, Zfp41, Akirin1, Mapk6, Gata2, Mxd4, Ctss, Lrp1, Bap1, Atg4b, Ppif, Hnrnpll, Rc3h1, Ddx39a, Otud4, A930033H14Rik, Smg1, Apaf1, Atl2, Vasn, Mettl16, Mcm4, Gin1, Tvp23b,
Sanbr, Ppara, Naa40, Trpm4, Ppm1g, Pde5a, Sec24d, Mrps18b, Islr, Prrc2b, Mthfd1l, Mapkapk2, Srm, Vmp1, Ggnbp2, Zfp955a, Ankrd52, Spred1, 1110002E22Rik, Atf2, Slc25a36, Ark2n, Bmper, Ift122, Erc1,
Ciao2a, Klhl21, Spats2, Yif1b, Slc41a2, Ppp1cb, Rnf34, Bcl9l, Cnot4, Glul, Mfn1, Ap3d1, Kdm2a, H2-Ab1, Iqsec1, Tor1aip2, Sbf1, Plekhf2, Ppat, Hipk3, Mdm4, Ppa1, Dolk, Rdh16f2, Rtn4rl1,
Vps37b, Kdm7a, Cacna2d1, Pkm, Dcps, Psme3, Cmtm6, Slc36a4, Fbxl14, Rarg, Srsf2, Pip4p1, Tjp1, Gli3, Fam216a, Crkl, Map4k4, Mthfd1, Mtm1, Ecpas, Snn, Fto, Idh1, Kif2a, Casp8,
Zbtb18, Tia1, Gramd1b, Trio, Ltbp1, Ppme1, Celf1, Pex11a, Zfp729a, Sh3glb1, Gls, C8b, Ssh2, Eif4ebp2, Trim35, Wdr12, Eea1, Copb1, Fbxo34, Sypl1, Ptprf, Ammecr1l, Exosc10, Ppp1r9b, Kif1c,
Ppp2ca, Tspan12, Elf2, Vps36, Iars1, Irf6, Gucy1a2, Spcs2, Serpina3m, Fnbp4, Prdx3, Ttc17, Fgg, Aldh4a1, Lrrc7, Reep6, Adgra2, Peg3, Acer3, Dhx9, Actb, Pcnx4, C1galt1, Gbf1, Adss2,
Pitpna, Adamts1, Tmeff1, mt-Nd5, Rnft1, Git2, Mapk9, Itih1, Rassf2, Prpf39, Trak1, Cntln, Aadat, Nnmt, Ccl9, Syngr2, Mmut, Pdcd6, Dnajc3, Tspyl1, Apoa4, Ipo7, Prmt5, Alkbh8, 2900026A02Rik,
Sppl2a, Mcm9, Bcam, Amot, Zdhhc2, Top1, Cox15, Zfp36l1, Ndel1, Bin1, Sestd1, Tm9sf4, Ppp1r15b, Gns, Phf24, Zrsr2, Agt, Smc1a, Mob1b, Ssx2ip, Hsd17b10, Bach2, Dnajc13, Vangl1, Shld2,
Samd12, Anks1, Selenof, Wwtr1, Dtwd1, Ap1b1, A630001G21Rik, Nap1l1, Prkar1a, Scd1, Lmnb1, Zbtb11, Vav2, Gpc6, Kdm4c, Dmrta2, Akt1, Rps6kb1, Tent4a, Serpinb8, Gabbr1, Arid5b, Plcb1, Slc27a2, Zfp827,
Syncrip, Usp42, Golgb1, Mxd1, Hectd3, Katna1, Atf6, Cyp2c70, Pold3, Cdc14b, Calm1, Pgrmc2, Aurka, Dusp22, Dst, Gpr157, Mxra8, Gpld1, Rspo2, Dnajc6, Hnrnpdl, Gpkow, Zfand3, Mdn1, Cyp8b1,
Ubp1, Gng12, Plekhm3, Trib1, Fat2, Pcsk9, Agps, Ptprk, Rhobtb2, Ppp3ca, Sgcb, Hnrnph1, Usp18, Zwint, Tubgcp4, Acod1, Zc3h12c, Ints2, Arid1b, Tmed3, Atad1, Colgalt1, Scamp1, Armc1, Spopl,
Cpd, Stab2, Lemd3, Zfc3h1, Igdcc4, Eif2b3, Tbc1d16, Denr, Agpat4, Tsn, Smad2, Lims1, Sirpa, Tbx18, Tmem33, Akap10, Fbxl6, Saraf, Eny2, Ttyh2, Plxnc1, Rps7, Limch1, Ppp2r1b, Fam20a,
Arpc1a, Ocln, Wnt2, Pdzd2, Pcnt, Dnajb12, Atad2b, Lpcat1, Bicc1, Pelp1, Camkk2, Rnf41, Mief1, Clasp2, Gltp, Cct7, Scaf11, Egln2, Dennd10, Stab1, Sik3, Mrpl58, Txnip, Hebp1, Tgfbi,
Gfpt1, Srgap2, Chaf1b, Id2, Il17rc, Kdm5a, Esd, Slc25a12, Gba1, Crebrf, Lbr, Ccnd1, AU040320, Fbxo22, Atp1b2, Zkscan1, Ccr5, Znhit2, Ahsg, Smim13, Zfp516, Tnpo3, Pacc1, Septin11, Zfp948,
Tspan4, Rasgrf2, F2, Epb41l2, Mark3, Maf, Ier3, Ibtk, Ednra, Lamc2, Akna, Ttbk1, Smc4, Txnrd1, Med13, Vma12, Pigx, Rab43, Scn8a, Itga7, Emsy, Cps1, Snx29, Kcnj10, Spast,
Slc38a1, Mapk14, Fubp3, Topors, Ptpn18, Mfsd1, Vapa, Orc5, Spty2d1, Septin4, Ablim3, Endod1, Atxn1, Or5v1, Ncoa6, Elovl6, Rce1, Ubl4a, Zfp142, Elk3, Dad1, Mettl4, Synpr, Mef2a, Cnbp,
Retreg3, H1f0, Fubp1, Sh3d19, Sod2, Wls, Gpatch8, Ngly1, Hsd3b7, Osbpl8, Yod1, Scyl3, Cxcl12, Akap9, Ube2q1, Rrn3, Birc6, Zfp703, Elovl5, Zbtb4, Lrrc4c, Ubiad1, Slitrk1, Invs, Cltc,
Tsc22d2, Il34, Acsl5, Cebpa, Plcg1, Mib2, Lysmd3, Itm2c, Nfam1, Trip12, Rest, Nap1l4, Etnk1, Aldh1l1, Cdk19, Rrm1, Rbm28, Leprot, Smarca4, Chrnd, Apob, Rnf8, Elf4, Ubr1, Dnaaf9,
Afdn, Rae1, Btbd7, Syde2, Rab11fip4, Chst2, Maoa, Kdr, Pla2g4a, Nufip2, Tmem176b, Pcbp1, Kpna4, Plg, Rnf214, Paqr9, Krt80, Jak2, Herpud1, Dvl3, Card19, Rbm7, Mat2b, Agfg1, Pdha1,
Tmod1, Tmem65, Akap6, Farp2, Isg20l2, Stat1, Kremen1, Cep55, Agap1, Klhl31, Psme4, Daam1, Ebag9, Rabggtb, Trip11, Sos2, Tbc1d10b, AI597479, Eloa, Atp2b1, Pik3cb, Ptprg, Rell1, Cln5, Cyb5b,
Epc1, Wipf3, Znhit1, Zfp110, Copg2, Zfp830, Ssr3, Tmx1, Prodh2, Mphosph6, mt-Nd1, Spock2, Iqgap2, Rnf20, Tdp2, Acsm5, Fcrlb, Lrig2, Slc5a3, Tpr, Pdhx, Rara, H13, Ppp2r5a, Mrtfb,
Golt1b, Zfp106, Mapk1ip1l, Hagh, Dusp8, Col12a1, Abca2, Pcnx3, Ahcyl1, Chka, Cdk8, Appbp2, Ints12, Arhgap11a, Actr1b, Man2b1, Megf10, Bptf, Susd6, St3gal5, Noct, Dbi, Ccdc181, Sema7a, Mau2,
Focad, Dyrk2, Acsl3, Ryr1, Cd82, Nol9, Stim2, Usp32, Psma6, Cysltr1, Zmym3, C3ar1, Htt, Osbpl2, Gtf2h2, Yipf6, Abhd13, Hspd1, Arfgef2, Gatad2a, Rhobtb3, Cds1, Prrc2a, Itga5, Plpp1,
Chfr, Zfp292, Cd2ap, Snx16, Cad, Lpar1, F13b, Hectd1, Pnp, Sntb1, Mrgbp, Sltm, Snx18, Ogn, Tnks2, Mitf, F11, Opa1, L2hgdh, Ints3, Tspan9, Ebpl, Lypla1, Klc1, Snap25,
Plod2, Alg11, Abhd2, Dhcr24, Taf1, Zfp639, Ncs1, 5031439G07Rik, Rbms3, Nit1, Hars1, Baiap2, Ankrd9, Sbk1, Fam193b, Ece1, Srd5a3, Nrp2, Abcb6, Pnn, Mtmr4, Chd2, Necap1, Gldc, Tom1l2,
Abi2, Il17rd, Parp1, Zbtb5, Snx6, Aktip, Myadm, Cggbp1, Ctdsp1, Arid4a, Ugt8a, Pttg1ip, Arf1, Snrnp200, Sulf1, Abtb3, Poldip2, Msh5, Synj1, Abce1, Ppp1r16b, Slc25a25, Pomgnt1, Lynx1, Elk4,
Ckap2, Arf2, Nnt, Cbx4, Rbm39, Mysm1, Ncan, Ywhag, Snd1, Arid1a, Rhob, Cpq, Prdm4, Hmbox1, Gna13, Rab11a, Asl, Tff3, Pik3r1, Neurl1a, Mknk1, Mafg, Mycbp2, Aars1, Birc3,
Dctn4, Chm, Slc7a6, Tmem168, Prelid3b, Zcchc2, Rap2a, Purg, Mmgt1, Runx2, Retreg2, Hspa12a, Camk2g, Galnt7, Kat2b, Arhgef10, Arglu1, Nanos1, Usp37, Foxo3, Cpb2, Rala, Srcap, Mgll, Eif5a
